Disease: Moyamoya angiopathy-short stature-facial dysmorphism-hypergonadotropic hypogonadism syndrome
Species: Homo sapiens
Database: Orphanet rare diseases and associated genes
Description: Moyamoya angiopathy - short stature - facial dysmorphism - hypergonadotropic hypogonadism is a very rare, hereditary, neurological, dysmorphic syndrome characterized by moyamoya disease, short stature of postnatal onset, and stereotyped facial dysmorphism.
Identifier: ORPHA:280679
Parent terms: is a Multiple congenital anomalies/dysmorphic syndrome-intellectual disability; is a Rare disorder with a moyamoya angiopathy; is a Genetic multiple congenital anomalies/dysmorphic syndrome-intellectual disability; is a Rare disorder with hypergonadotropic hypogonadism

Associated genes (1):
- BRCC3 (BRCA1/BRCA2-containing complex subunit 3): role in the phenotype, PMID:21596366
